Relations of Homo sapiens EPM2A in MSigDB transcription factor motif sets, through Pathway Commons

EPM2A has its expression controlled by FOXO4; STAT4.